# mandibular arch skeleton

Organism: Danio rerio
Source: Alliance of Genome Resources curated wild-type expression
Aspect: zebrafish anatomy

Skeletal and cartilaginous elements of the first pharyngeal arch.

Genes expressed here (136):
- nkx2-3 (NK2 homeobox 3): (Pharyngula:Prim-5, RNA in situ) PMID:15944192
- hspa5 (heat shock protein family A (Hsp70) member 5): (Larval:Day 5, RNA in situ) PMID:21538441
- pax9 (paired box 9): (Hatching:Long-pec, RNA in situ) PMID:16396911
- rpe65b (retinoid isomerohydrolase RPE65 b): (Larval:Protruding-mouth, RNA in situ) PMID:17868371
- npnta (nephronectin a): (Pharyngula:High-pec, RNA in situ) PMID:21937601
- ednraa (endothelin receptor type Aa): (Pharyngula:Prim-25, RNA in situ) PMID:20431122
- fgf10a (fibroblast growth factor 10a): (Pharyngula:Prim-25, RNA in situ) PMID:22016187
- cdkn1a (cyclin dependent kinase inhibitor 1A): (Larval:Day 4, RT-PCR) PMID:25636963; (Larval:Days 7-13, RT-PCR) PMID:25636963; 5 more
- gli2a (GLI family zinc finger 2a): (Hatching:Long-pec, RNA in situ) PMID:16580747
- hand2 (heart and neural crest derivatives expressed 2): (Pharyngula:High-pec, RNA in situ) PMID:18292601; (Pharyngula:Prim-25, RNA in situ) PMID:17166927; 5 more
- runx2b (RUNX family transcription factor 2b): (Hatching:Long-pec, RNA in situ) PMID:17239364; (Hatching:Long-pec, RNA in situ) PMID:15689370
- pmaip1 (phorbol-12-myristate-13-acetate-induced protein 1): (Hatching:Pec-fin, RT-PCR) PMID:25636963; (Larval:Protruding-mouth, RT-PCR) PMID:25636963; 5 more
- snapc4 (small nuclear RNA activating complex, polypeptide 4): (Pharyngula:Prim-5, RNA in situ) PMID:22496837; (Larval:Day 4, RNA in situ) PMID:22496837; 1 more
- zfp36l1a (ZFP36 like 1 zinc finger CCCH-type a): (Larval:Day 5, RNA in situ)
- shhb (sonic hedgehog signaling molecule b): (Hatching:Long-pec, RNA in situ) PMID:16580747
- tshz1 (teashirt zinc finger homeobox 1): (Hatching:Long-pec, RNA in situ) PMID:17035100; (Larval:Day 4, RNA in situ) PMID:17035100; 1 more
- erg (ETS transcription factor ERG): (Pharyngula:Prim-5, RNA in situ) PMID:19027849; (Hatching:Long-pec, RNA in situ) PMID:19027849; 1 more
- tbx22 (T-box transcription factor 22): (Pharyngula:High-pec, RNA in situ) PMID:22016187; (Hatching:Long-pec, RNA in situ) PMID:19418442; 2 more
- gsc (goosecoid): (Pharyngula:Prim-25, RNA in situ) PMID:15944192; (Hatching:Long-pec, RNA in situ) PMID:17239364
- nos2b (nitric oxide synthase 2b, inducible): (Pharyngula:Prim-25, RNA in situ) PMID:18498112
- pdlim3b (PDZ and LIM domain 3b): (Hatching:Long-pec, RNA in situ) PMID:17045553
- myo1hb (myosin IHb): (Larval:Protruding-mouth, RNA in situ) PMID:29986156
- bmp2b (bone morphogenetic protein 2b): (Hatching:Long-pec, RNA in situ) PMID:22016187
- edn1 (endothelin 1): (Pharyngula:Prim-25, RNA in situ) PMID:20431122; (Pharyngula:High-pec, RNA in situ) PMID:18292601
- plcb3 (phospholipase C, beta 3 (phosphatidylinositol-specific)): (Pharyngula:Prim-5, RNA in situ) PMID:17239364
- dlx6a (distal-less homeobox 6a): (Pharyngula:Prim-5, RNA in situ) PMID:29358039; (Pharyngula:Prim-25, RNA in situ) PMID:17239364; 3 more
- osr2 (odd-skipped related transciption factor 2): (Hatching:Long-pec, RNA in situ) PMID:22016187; (Pharyngula:High-pec, RNA in situ) PMID:22016187
- ddit3 (DNA damage inducible transcript 3): (Larval:Day 5, RNA in situ) PMID:21538441
- sec61a1a (SEC61 translocon subunit alpha 1a): (Larval:Protruding-mouth, RNA in situ) PMID:21945073
- fgfr2 (fibroblast growth factor receptor 2): (Hatching:Long-pec, RNA in situ) PMID:23850987
- nkx3-2 (NK3 homeobox 2): (Hatching:Long-pec, RNA in situ) PMID:12588851; (Pharyngula:Prim-25, RNA in situ) PMID:17166927; 6 more
- pthlha (parathyroid hormone-like hormone a): (Larval:Protruding-mouth, RNA in situ) PMID:23159952
- col2a1a (collagen, type II, alpha 1a): (Larval:Protruding-mouth, RNA in situ) PMID:27851892; (Larval:Day 4, RNA in situ) PMID:27851892; 2 more
- nr5a2 (nuclear receptor subfamily 5, group A, member 2): (Hatching:Long-pec, RNA in situ) PMID:18077674; (Hatching:Long-pec, RNA in situ) PMID:15862566
- phf8 (PHD finger protein 8): (Larval:Protruding-mouth, RNA in situ) PMID:20622853; (Larval:Days 7-13, RNA in situ) PMID:20622853; 1 more
- tfap2b (transcription factor AP-2 beta): (Pharyngula:Prim-5, RNA in situ) PMID:15944192
- scpp1 (secretory calcium-binding phosphoprotein 1): (Adult, RNA in situ) PMID:19255778
- dlx5a (distal-less homeobox 5a): (Pharyngula:Prim-15, RNA in situ) PMID:17239364; (Pharyngula:Prim-25, RNA in situ) PMID:20431122; 3 more
- myhz2 (myosin, heavy polypeptide 2, fast muscle specific): (Larval:Day 4, RNA in situ) PMID:23165295
- sparc (secreted protein, acidic, cysteine-rich (osteonectin)): (Adult, RNA in situ) PMID:19255778
- barx2 (BARX homeobox 2): (Pharyngula:Prim-25, RNA in situ) PMID:18590717; (Hatching:Long-pec, RNA in situ) PMID:18590717; 1 more
- clcn7 (Cl-/H+ antiporter 7): (Larval:Day 4, RNA in situ) PMID:30867839; (Larval:Protruding-mouth, RNA in situ) PMID:30867839
- jag1b (jagged canonical Notch ligand 1b): (Pharyngula:Prim-25, RNA in situ) PMID:20431122; (Pharyngula:Prim-5, RNA in situ) PMID:20431122; 1 more
- gpatch3 (G-patch domain containing 3): (Larval:Day 4, immunohistochemistry) PMID:28397860
- smo (smoothened, frizzled class receptor): (Hatching:Long-pec, RNA in situ) PMID:11566855
- nap1l1 (nucleosome assembly protein 1-like 1): (Hatching:Long-pec, RNA in situ)
- gli1 (GLI family zinc finger 1): (Hatching:Long-pec, RNA in situ) PMID:16580747
- epha4b (eph receptor A4b): (Pharyngula:Prim-25, RNA in situ) PMID:20431122
- satb2 (SATB homeobox 2): (Pharyngula:Prim-5, RNA in situ) PMID:23016939; (Pharyngula:Prim-15, RNA in situ) PMID:23016939; 1 more
- odam (odontogenic, ameloblast associated): (Adult, RNA in situ) PMID:19255778
- col1a1a (collagen, type I, alpha 1a): (Adult, RNA in situ) PMID:19255778
- f10 (coagulation factor X): (Larval:Day 5, RNA in situ) PMID:28576875
- lhx6a (LIM homeobox 6a): (Hatching:Long-pec, RNA in situ) PMID:22016187; (Pharyngula:High-pec, RNA in situ) PMID:22016187; 1 more
- col8a1a (collagen, type VIII, alpha 1a): (Hatching:Long-pec, RNA in situ) PMID:19035365
- thrab (thyroid hormone receptor alpha b): (Larval:Day 5, RNA in situ) PMID:26802880
- hey1 (hes related family bHLH transcription factor with YRPW motif 1): (Pharyngula:Prim-15, RNA in situ) PMID:20431122; (Pharyngula:Prim-25, RNA in situ) PMID:20431122; 1 more
- dlx3b (distal-less homeobox 3b): (Pharyngula:Prim-25, RNA in situ) PMID:20431122; (Pharyngula:Prim-25, RNA in situ) PMID:29358039; 2 more
- mab21l2 (mab-21-like 2): (Larval:Protruding-mouth, RNA in situ) PMID:21360786
- mdm2 (MDM2 proto-oncogene): (Hatching:Long-pec, RT-PCR) PMID:25636963; (Larval:Day 4, RT-PCR) PMID:25636963; 5 more
- fbln7 (fibulin 7): (Larval:Protruding-mouth, RNA in situ) PMID:24694933
- fgfr4 (fibroblast growth factor receptor 4): (Hatching:Pec-fin, RNA in situ) PMID:23850987
- dlx2a (distal-less homeobox 2a): (Pharyngula:Prim-25, RNA in situ) PMID:17239364; (Pharyngula:Prim-25, RNA in situ) PMID:16396911; 27 more
- ugdh (UDP-glucose 6-dehydrogenase): (Hatching:Long-pec, RNA in situ) PMID:11533493
- msx1a (muscle segment homeobox 1a): (Pharyngula:High-pec, RNA in situ) PMID:22016187; (Hatching:Long-pec, RNA in situ) PMID:22016187; 3 more
- spp1 (secreted phosphoprotein 1): (Larval:Days 14-20, RNA in situ) PMID:19255778; (Adult, RNA in situ) PMID:19255778
- wu:fb81g07: (Larval:Protruding-mouth, RNA in situ); (Larval:Day 5, RNA in situ); 1 more
- bmp4 (bone morphogenetic protein 4): (Pharyngula:Prim-5, RNA in situ) PMID:22031546
- ptch1 (patched 1): (Hatching:Long-pec, RNA in situ) PMID:16580747
- plod1a (procollagen-lysine, 2-oxoglutarate 5-dioxygenase 1a): (Hatching:Long-pec, RNA in situ) PMID:17056240
- fgfr3 (fibroblast growth factor receptor 3): (Larval:Protruding-mouth, RNA in situ) PMID:23850987
- col6a1 (collagen, type VI, alpha 1): (Adult, RNA in situ) PMID:26221953
- plod2 (procollagen-lysine, 2-oxoglutarate 5-dioxygenase 2): (Hatching:Long-pec, RNA in situ) PMID:17056240
- fbln8: (Larval:Protruding-mouth, RNA in situ) PMID:24694933
- sox9a (SRY-box transcription factor 9a): (Hatching:Long-pec, RNA in situ) PMID:28715414; (Pharyngula:Prim-15, RNA in situ) PMID:29986156; 8 more
- fli1 (Fli-1 proto-oncogene, ETS transcription factor): (Pharyngula:Prim-5, RNA in situ) PMID:15944192
- ptch2 (patched 2): (Hatching:Long-pec, RNA in situ) PMID:16580747
- chrd (chordin): (Hatching:Long-pec, RNA in situ) PMID:18590717
- fosl2 (FOS like 2, AP-1 transcription factor subunit): (Larval:Day 4, RNA in situ) PMID:36077499
- scpp9 (secretory calcium-binding phosphoprotein 9): (Adult, RNA in situ) PMID:19255778
- sema3d (sema domain, immunoglobulin domain (Ig), short basic domain, secreted, (semaphorin) 3D): (Larval:Day 5, RNA in situ)
- aldh1a2 (aldehyde dehydrogenase 1 family, member A2): (Hatching:Long-pec, RNA in situ) PMID:23165295
- fosab (Fos proto-oncogene, AP-1 transcription factor subunit b): (Larval:Day 4, RNA in situ) PMID:36077499
- cd36 (CD36 molecule (CD36 blood group)): (Juvenile:Days 30-44, RNA in situ) PMID:26915754; (Juvenile:Days 45-89, RNA in situ) PMID:26915754
- pitx1 (paired-like homeodomain 1): (Segmentation:26+ somites, RNA in situ) PMID:18486365; (Hatching:Long-pec, RNA in situ) PMID:18486365; 7 more
- scpp5 (secretory calcium-binding phosphoprotein 5): (Adult, RNA in situ) PMID:19255778
- col9a2 (collagen type IX alpha 2 chain): (Larval:Day 5, RNA in situ) PMID:23159952; (Hatching:Long-pec, RNA in situ); 2 more
- sb:cb67 (sb:cb67): (Hatching:Long-pec, RNA in situ); (Pharyngula:High-pec, RNA in situ)
- pcna (proliferating cell nuclear antigen): (Larval:Day 5, RNA in situ) PMID:17701034
- sema3e (sema domain, immunoglobulin domain (Ig), short basic domain, secreted, (semaphorin) 3E): (Larval:Protruding-mouth, RNA in situ) PMID:19422817; (Pharyngula:Prim-25, RNA in situ) PMID:31464029
- tgfb2 (transforming growth factor, beta 2): (Hatching:Long-pec, RNA in situ) PMID:22016187; (Larval:Protruding-mouth, RNA in situ); 1 more
- fgf8a (fibroblast growth factor 8a): (Pharyngula:Prim-15, RNA in situ) PMID:14651935
- pitx3 (paired-like homeodomain 3): (Segmentation:20-25 somites, RNA in situ) PMID:18486365; (Segmentation:26+ somites, RNA in situ) PMID:18486365; 7 more
- pcdh18b (protocadherin 18b): (Pharyngula:High-pec, RNA in situ) PMID:18415941; (Larval:Day 5, RNA in situ) PMID:18415941; 1 more
- cyp26c1 (cytochrome P450 family 26 subfamily C member 1): (Segmentation:10-13 somites, RNA in situ) PMID:15979416; (Segmentation:1-4 somites, RNA in situ) PMID:15979416; 3 more
- bcl2l1 (BCL2 like 1): (Larval:Protruding-mouth, RT-PCR) PMID:25636963; (Hatching:Pec-fin, RT-PCR) PMID:25636963; 5 more
- runx2a (RUNX family transcription factor 2a): (Hatching:Long-pec, RNA in situ) PMID:17013873
- pdlim4 (PDZ and LIM domain 4): (Hatching:Long-pec, RNA in situ) PMID:17045553
- axin2 (axin 2 (conductin, axil)): (Larval:Day 4, RNA in situ) PMID:26116173
- osr1 (odd-skipped related transcription factor 1): (Pharyngula:Prim-25, RNA in situ) PMID:22016187; (Hatching:Long-pec, RNA in situ) PMID:22016187; 1 more
- pitx2 (paired-like homeodomain 2): (Hatching:Long-pec, RNA in situ) PMID:23165295
- tgfb3 (transforming growth factor, beta 3): (Larval:Protruding-mouth, RNA in situ)
- arl13a (ARF like GTPase 13A): (Larval:Day 5, RNA in situ) PMID:30009987
- thraa (thyroid hormone receptor alpha a): (Larval:Day 5, RNA in situ) PMID:26802880
- gdf5 (growth differentiation factor 5): (Larval:Protruding-mouth, RNA in situ) PMID:20201106; (Hatching:Long-pec, RNA in situ) PMID:19129173; 1 more
- tbx1 (T-box transcription factor 1): (Pharyngula:High-pec, RNA in situ) PMID:18446220; (Pharyngula:Prim-5, RNA in situ) PMID:18446220
- myo1ha (myosin IHa): (Larval:Protruding-mouth, RNA in situ) PMID:29986156
- trpv4 (transient receptor potential cation channel, subfamily V, member 4): (Larval:Protruding-mouth, RNA in situ) PMID:17161658; (Hatching:Long-pec, RNA in situ) PMID:17161658
- mcf2la (mcf.2 cell line derived transforming sequence-like a): (Larval:Protruding-mouth, RNA in situ) PMID:23159952
- fgfr1a (fibroblast growth factor receptor 1a): (Larval:Protruding-mouth, RNA in situ) PMID:23850987
- shha (sonic hedgehog signaling molecule a): (Hatching:Long-pec, RNA in situ) PMID:16580747
- mmp14a (matrix metallopeptidase 14a (membrane-inserted)): (Larval:Day 5, RNA in situ) PMID:18423448
- bbc3 (BCL2 binding component 3): (Larval:Days 7-13, RT-PCR) PMID:25636963; (Larval:Protruding-mouth, RT-PCR) PMID:25636963; 5 more
- barx1 (BARX homeobox 1): (Hatching:Long-pec, RNA in situ) PMID:17239364; (Hatching:Long-pec, RNA in situ) PMID:18590717; 1 more
- jak2b (Janus kinase 2b): (Larval:Days 7-13, RNA in situ) PMID:10515866
- gspt1l (G1 to S phase transition 1, like): (Pharyngula:Prim-25, RNA in situ) PMID:28285134; (Hatching:Long-pec, RNA in situ) PMID:28285134; 1 more
- cald1b (caldesmon 1b): (Larval:Protruding-mouth, immunohistochemistry) PMID:18980955
- bmp3 (bone morphogenetic protein 3): (Hatching:Pec-fin, RNA in situ) PMID:22876193; (Larval:Protruding-mouth, RNA in situ) PMID:22876193; 2 more
- wnt11f2 (wnt 11, family member 2): (Hatching:Long-pec, RNA in situ); (Pharyngula:High-pec, RNA in situ)
- gdf6a (growth differentiation factor 6a): (Larval:Protruding-mouth, RNA in situ) PMID:20201106
- adgrg6 (adhesion G protein-coupled receptor G6): (Hatching:Long-pec, RNA in situ) PMID:19745155
- tp53 (tumor protein p53): (Larval:Protruding-mouth, RT-PCR) PMID:25636963; (Hatching:Long-pec, RT-PCR) PMID:25636963; 5 more
- dnajc3a (DnaJ heat shock protein family (Hsp40) member C3a): (Larval:Day 5, RNA in situ) PMID:21538441
- zfp36l2 (ZFP36 like 2 zinc finger CCCH-type): (Hatching:Long-pec, RNA in situ) PMID:38321215
- abraa (actin binding Rho activating protein a): (Hatching:Long-pec, RNA in situ) PMID:22815879
- fgf3 (fibroblast growth factor 3): (Pharyngula:Prim-15, RNA in situ) PMID:14651935
- cacnb4b (calcium voltage-gated channel auxiliary subunit beta 4b): (Larval:Protruding-mouth, RNA in situ) PMID:18682574
- vgll4l (vestigial like 4 like): (Larval:Protruding-mouth, RNA in situ) PMID:29454044
- crabp2a (cellular retinoic acid binding protein 2, a): (Hatching:Long-pec, RNA in situ); (Hatching:Long-pec, RNA in situ) PMID:15661643; 1 more
- neo1a (neogenin 1a): (Larval:Protruding-mouth, RNA in situ)
- loxa (lysyl oxidase a): (Hatching:Long-pec, RNA in situ) PMID:18467084
- notch2 (notch receptor 2): (Pharyngula:Prim-5, RNA in situ) PMID:20431122; (Pharyngula:Prim-15, RNA in situ) PMID:20431122; 1 more
- chsy1 (chondroitin sulfate synthase 1): (Hatching:Long-pec, RNA in situ) PMID:21129728
- foxq1b (forkhead box Q1b): (Hatching:Pec-fin, RNA in situ) PMID:29534099
- csnk1a1 (casein kinase 1, alpha 1): (Hatching:Long-pec, RNA in situ) PMID:18064361
- mych (myelocytomatosis oncogene homolog): (Pharyngula:Prim-5, RNA in situ) PMID:18446220; (Pharyngula:Prim-15, RNA in situ) PMID:18446220
- linc-csnk1a1: (Larval:Protruding-mouth, RNA in situ) PMID:22196729

Further genes annotated to more specific terms (114):
acana, adam12b, adamts15a, ahr2, arnt2, bdnf, bglap, bmper, cacna1c, casr, ccn2a, ccn2b, chst6, cnmd, col10a1a, col11a1a, col11a1b, col11a2, col1a2, col5a1, creb3l2, ctnnd1, ctsk, cyp26a1, cyp26b1,
dact1, dchs2, dcn, disc1, dlx1a, dlx2b, dlx4a, dlx4b, dym, esrp1, etv5b, evplb, fadd, fam20b, fat3a, fbln2, fgf20a, fgfrl1a, fjx1, frk, frzb, fzd7a, gata3, gnav1, gria4b,
grip2b, grna.2, hapln1a, hdac4, hspb1, htr2b, ihha, iqgap1, jun, lgr4, lgr6, ltbp1, matn1, matn4, mb, mecp2, mef2ca, mef2cb, mgp, msmo1, myog, nectin1a, nectin1b, nfybb, nr2f1a,
nr2f1b, nr2f2, nr2f5, panx3, pappa2, pappaa, plxnb2a.1, polr1c, ptgdsb.1, ran, rltgr, rspo2, rspo3, s100a10b, sbf1, sec24d, sesn1, sgms2b, shox, six1b, sod3b, sost, sox9b, sp7, tcf7,
tgfbi, tln1, tnfrsf1b, tnmd, ucmab, uxs1, vcanb, vdra, vwa1, wnt5b, wnt9a, xylt1, zfhx3b, zfhx4

Identifier: ZFA:0001227
Synonyms: jaw; jaw cartilage; jaws; oral jaw skeleton; pharyngeal arch 1 skeleton
Parent terms: is a anatomical entity; is a anatomical cluster; part of splanchnocranium; part of pharyngeal arch 1
Child terms with annotated genes: palatoquadrate arch (94); ventral mandibular arch (117)
